neurodevelopmental disorder with cerebral atrophy and variable facial dysmorphism
Homo sapiens, GenCC gene-disease validity submissions

Identifier: MONDO:0030999

Genes (1):
- TTC5 (tetratricopeptide repeat domain 5): limited (autosomal recessive, Ambry Genetics); strong (autosomal recessive, Labcorp Genetics (formerly Invitae)) PMID:29302074 PMID:32439809; strong (autosomal recessive, G2P) PMID:32439809; strong (autosomal recessive, PanelApp Australia) PMID:29302074 PMID:32439809
